Phenotype: Esodeviation
Species: Homo sapiens
Database: Human Phenotype Ontology gene annotations
Description: A manifest or latent ocular deviation in which one or both eyes tends to deviate nasally.
Identifier: HP:0020045
Synonyms: Convergent squint; Convergent strabismus
Parent terms: is a Strabismus
Child terms with annotated genes: Esotropia (219); Esophoria (5)

Genes with this phenotype in their diseases (49):
- PIDD1 (p53-induced death domain protein 1): intellectual developmental disorder, autosomal recessive 75, with neuropsychiatric features and variant lissencephaly (OMIM:619827, 1/12)
- AARS1 (alanyl-tRNA synthetase 1): trichothiodystrophy 8, nonphotosensitive (OMIM:619691, 1/2)
- PLPBP (pyridoxal phosphate binding protein): epilepsy, early-onset, vitamin B6-dependent (OMIM:617290, 1/4)
- DDB1 (damage specific DNA binding protein 1): White-Kernohan syndrome (OMIM:619426, 1/8)
- LRPPRC (leucine rich pentatricopeptide repeat containing): congenital lactic acidosis, Saguenay-Lac-Saint-Jean type (OMIM:220111, 1/10)
- FLNA (filamin A): Melnick-Needles syndrome (OMIM:309350, 1/1)
- HPDL (4-hydroxyphenylpyruvate dioxygenase like): neurodevelopmental disorder with progressive spasticity and brain white matter abnormalities (OMIM:619026, 1/12)
- TELO2 (telomere maintenance 2): TELO2-related intellectual disability-neurodevelopmental disorder (ORPHA:488642, occasional)
- AHCY (adenosylhomocysteinase): hypermethioninemia with deficiency of S-adenosylhomocysteine hydrolase (OMIM:613752, 1/1)
- H4C3 (H4 clustered histone 3): Tessadori-van Haaften neurodevelopmental syndrome 1 (OMIM:619758, 1/3)
- ABCC9 (ATP binding cassette subfamily C member 9): intellectual disability and myopathy syndrome (OMIM:619719, 1/6)
- PAN2 (poly(A) specific ribonuclease subunit PAN2): developmental delay with variable cardiac and renal congenital anomalies and dysmorphic facies (OMIM:621384, 1/3)
- ITPR1 (inositol 1,4,5-trisphosphate receptor type 1): spinocerebellar ataxia type 29 (OMIM:117360, 2/2)
- DDX59 (DEAD-box helicase 59): orofaciodigital syndrome V (OMIM:174300, 1/3)
- UFSP2 (UFM1 specific peptidase 2): developmental and epileptic encephalopathy 106 (OMIM:620028, 3/8)
- OPA1 (OPA1 mitochondrial dynamin like GTPase): mitochondrial DNA depletion syndrome 14 (OMIM:621481, 1/2)
- CYB5R3 (cytochrome b5 reductase 3): methemoglobinemia due to deficiency of methemoglobin reductase (OMIM:250800, 1/1)
- TMEM222 (transmembrane protein 222): neurodevelopmental disorder with motor and speech delay and behavioral abnormalities (OMIM:619470, 1/17)
- ASNS (asparagine synthetase (glutamine-hydrolyzing)): congenital microcephaly - severe encephalopathy - progressive cerebral atrophy syndrome (OMIM:615574, 1/1)
- B9D1 (B9 domain containing 1): Joubert syndrome 27 (OMIM:617120, 1/2)
- GJA8 (gap junction protein alpha 8): chromosome 1q21.1 deletion syndrome (OMIM:612474, 1/21)
- MED16 (mediator complex subunit 16): Guillouet-Gordon syndrome (OMIM:621220, 1/1)
- SATB2 (SATB homeobox 2): SATB2-associated syndrome due to a chromosomal rearrangement (ORPHA:251028, occasional)
- SLC35C1 (solute carrier family 35 member C1): Leukocyte adhesion deficiency type II (ORPHA:99843, occasional)
- SCN4A (sodium voltage-gated channel alpha subunit 4): congenital myopathy 22A, classic (OMIM:620351, 1/1)
- PAK1 (p21 (RAC1) activated kinase 1): intellectual developmental disorder with macrocephaly, seizures, and speech delay (OMIM:618158, 1/2)
- SCAF4 (SR-related CTD associated factor 4): Fliedner-Zweier syndrome (OMIM:620511, 1/1)
- KAT6A (lysine acetyltransferase 6A): autosomal dominant intellectual disability-craniofacial anomalies-cardiac defects syndrome (OMIM:616268, 4/5)
- PMM2 (phosphomannomutase 2): PMM2-congenital disorder of glycosylation (OMIM:212065, 2/3)
- FOXP2 (forkhead box P2): 7q31 microdeletion syndrome (ORPHA:251061, occasional)
- CHMP1A (charged multivesicular body protein 1A): pontocerebellar hypoplasia type 8 (OMIM:614961, 1/6)
- KICS2 (KICSTOR subunit 2): autosomal recessive intellectual developmental disorder 83 (OMIM:621100, 1/8)
- PEX12 (peroxisomal biogenesis factor 12): peroxisome biogenesis disorder type 3B (OMIM:266510, 1/1)
- ZNF408 (zinc finger protein 408): exudative vitreoretinopathy 6 (OMIM:616468, 2/6)
- PI4KA (phosphatidylinositol 4-kinase alpha): Gastrointestinal Defects and Immunodeficiency Syndrome 2 (OMIM:619708, 1/6)
- PSMD12 (proteasome 26S subunit, non-ATPase 12): Stankiewicz-Isidor syndrome (OMIM:617516, 1/1)
- COL6A2 (collagen type VI alpha 2 chain): Ullrich congenital muscular dystrophy 1B (OMIM:620727, 1/2)
- VPS50 (VPS50 subunit of EARP/GARPII complex): neurodevelopmental disorder with microcephaly, seizures, and neonatal cholestasis (OMIM:619685, 1/2)
- DLAT (dihydrolipoamide S-acetyltransferase): pyruvate dehydrogenase E2 deficiency (OMIM:245348, 1/2)
- FASTKD5 (FASTK mitochondrial RNA regulator 5): (OMIM:621431, 1/1)
- COG1 (component of oligomeric golgi complex 1): COG1-congenital disorder of glycosylation (OMIM:611209, 1/2)
- FBXO11 (F-box protein 11): intellectual developmental disorder with dysmorphic facies and behavioral abnormalities (OMIM:618089, 1/20)
- NRL (neural retina leucine zipper): enhanced S-cone syndrome 2 (OMIM:621371, 2/3)
- ALG12 (ALG12 alpha-1,6-mannosyltransferase): ALG12-congenital disorder of glycosylation (OMIM:607143, 1/1)
- NOTCH3 (notch receptor 3): autosomal recessive cerebral arteriopathy with subcortical infarcts and leukoencephalopathy 1 (OMIM:621295, 1/1)
- BPTF (bromodomain PHD finger transcription factor): neurodevelopmental disorder with dysmorphic facies and distal limb anomalies (OMIM:617755, 1/10)
- ALG2 (ALG2 alpha-1,3/1,6-mannosyltransferase): congenital disorder of glycosylation, type Ii (OMIM:607906, 1/3)
- PUS7 (pseudouridine synthase 7): intellectual developmental disorder with abnormal behavior, microcephaly, and short stature (OMIM:618342, 1/3)
- GJA5 (gap junction protein alpha 5): chromosome 1q21.1 deletion syndrome (OMIM:612474, 1/21)

Further genes annotated to more specific terms (205):
ADGRG1 PIGW MYOD1 KDM6B NHEJ1 POLG USP7 PIK3R1 RORA AHDC1 GALC CARS1 GTF3C3 PIGO CPLANE1 ZEB2 CRB1 EBP GRID2 SLC25A46 IRF2BPL COG8 INPP4A TMEM231 PURA
ANTXR1 LMNB1 MEG3 PYCR2 TBC1D23 RHOBTB2 ERCC2 ZEB1 FAM177A1 LGI4 CLCN3 FBXO28 SEC23A SPOUT1 COL6A1 FBN1 ATIC GTF2E2 UBAP2L PIGT RRM2B PGAP3 UNC80 NPAP1 GLRB
GTF2H5 AGTPBP1 GRHL2 GNB1 CACNA1A TENM3 RRAS2 DPP6 TUBB2B CLCN6 SNHG14 ATP1A2 SOST KIDINS220 HERC2 ATOH7 LAGE3 PPP2R5C AP1G1 MAU2 MT-TL2 SNORD115-1 SCN2A RTL1 ALG9
ARHGAP31 VRK1 DPM1 MADD ADAT3 FDXR LRP5 CYB5A ZSWIM6 SON CAMK2B VSX1 SNORD116-1 DYRK1A GBA1 KIAA0753 GNA14 RNF113A MPDZ PHGDH PEX5 BLOC1S3 THAP11 LIM2 TCTN3
SALL2 PCDHGC4 PPP1R21 NTNG2 EMC1 PPFIA3 SREBF1 CHD8 DBR1 PPP2R5D MED12 CDC42BPB NEXMIF SOBP PIGY SIAH1 SLC2A1 PRKAR1B CDKL5 HMGB3 SLC12A6 SLC38A8 ATAD3A NSD1 TTI1
MBD5 OFD1 SYT1 MKRN3-AS1 TRIT1 HUWE1 CLP1 KIF21A COL11A1 COL12A1 MKRN3 TBCK PDE4D MPLKIP ARPC4 PIGL EXOSC3 KAT8 POU4F1 PDE6D UFC1 LRMDA ATP1A3 FGF10 RERE
FZD4 SLC1A3 CRELD1 WSB2 PGAP2 PWAR1 HPS3 TARS1 NALCN AMMECR1 PHOX2A DDOST PWRN1 LRRC7 GRM1 CHST3 PUF60 TUBA1A KIF7 MAGEL2 TOPORS EXOSC9 SCN8A COL4A2 COL8A2
NEUROD2 UNC13A FRMD5 OVOL2 EXOSC5 KCNMA1 ERCC3 RNASEH1 EXOSC8 ROBO3 LMBRD2 MECR NR2F1 TMEM216 H4C11 PIGN DLK1 TBX1 HOXB1 TUBB3 NCDN PIGV COL25A1 B3GAT3 AHR
FAM149B1 PORCN IARS2 POLA1 COL6A3
